Organism: Homo sapiens
Source: miEAA, GO Annotations indirect mature

microRNAs (2):
- hsa-miR-34a-5p
- hsa-let-7b-5p

microRNA set: otolith mineralization completed early in development (GO:0031173)
